Organism: Rattus norvegicus
Source: Gene Ontology annotations
Aspect: biological process
Evidence codes: IDA direct assay; ISO sequence orthology

Genes annotated directly (4):
- Ercc6 (ERCC excision repair 6, chromatin remodeling factor): acts upstream of or within, ISO
- Ddb2 (damage specific DNA binding protein 2): acts upstream of or within, ISO
- Polh (DNA polymerase eta): acts upstream of or within, ISO
- Polb (DNA polymerase beta): involved in, IDA PMID:12388548

Further genes annotated to more specific terms (4):
- Ercc1 (ERCC excision repair 1, endonuclease non-catalytic subunit)
- Hmgn1 (high mobility group nucleosome binding domain 1)
- Sirt1 (sirtuin 1)
- Xpc (XPC complex subunit, DNA damage recognition and repair factor)

GO term: pyrimidine dimer repair
The repair of UV-induced T-T, C-T and C-C dimers.
Identifier: GO:0006290
Parent terms: is a DNA repair
Child terms with annotated genes: pyrimidine dimer repair by nucleotide-excision repair (4)
